microRNA set: WDR77
Species: Homo sapiens
Database: miEAA, NPInter mature

microRNAs (3):
- hsa-miR-1225-3p
- hsa-miR-93-3p
- hsa-miR-185-3p
